Organism: Homo sapiens
Source: MSigDB 2026.2.Hs, Human Phenotype Ontology

Members (46):
ADSS1 ATL3 ATP6AP2 ATP9A BAG3 BICD2 COX18 DES DYNC1H1 DYSF FASTKD2 FBLN5 FBXO38 FLNC FLRT1 GAN GDAP1 HADHA HADHB HSPB1 HSPB8 IBA57 IFRD1 INPP4A KLC2
LDB3 LMNA MAG MPV17 MTPAP MYH14 MYOT NDC1 PDK3 PMP22 PNPLA6 PPP2R5C PRKCG PTCRA RAB3A REEP1 RUBCN SCN4A SPTAN1 SPTLC2 STIM1

Gene list: HP_HYPOREFLEXIA_OF_LOWER_LIMBS
Hyporeflexia of lower limbs. Reduced intensity of muscle tendon reflexes in the lower limbs. Reflexes are elicited by stretching the tendon of a muscle, e.g., by tapping. [https://orcid.org/0000-0002-0736-9199]
Exact source: HP:0002600
